Relations of Homo sapiens GRHL2 in curated interaction databases, through Pathway Commons

GRHL2 interacts with APP (BioGRID) [PMID 21832049]; AR (IntAct/BioGRID) [PMID 33640491, 35785414]; C4A (IntAct) [PMID 26153859]; CXCL13 (IntAct) [PMID 33179750]; EEA1 (BioGRID) [PMID 35831314]; ESR1 (IntAct/BioGRID) [PMID 23403292, 26153859]; ESR2 (BioGRID) [PMID 29509190]; ETV6 (BioGRID) [PMID 32296183]; FOXA1 (BioGRID) [PMID 27926873]; FOXP1 (BioGRID) [PMID 32296183]; GATA3 (IntAct) [PMID 26153859]; GRHL1 (IntAct/BioGRID) [PMID 12175488, 28514442, 33961781, 35013237]; GRHL3 (BioGRID/HPRD) [PMID 12549979]; HNRNPL (BioGRID) [PMID 28611215]; IFNA14 (IntAct) [PMID 33179750]; IFNL1 (IntAct) [PMID 33179750]; IL21 (IntAct) [PMID 33179750]; LMO4 (IntAct/BioGRID) [PMID 25416956, 31515488, 32296183]; NCOA3 (IntAct) [PMID 26153859]; NRIP1 (IntAct) [PMID 26153859]; PAX5 (IntAct/BioGRID) [PMID 32296183]; PAX6 (IntAct/BioGRID) [PMID 32296183]; PGR (IntAct) [PMID 26153859]; PIAS2 (IntAct/BioGRID) [PMID 32296183]; SUMO2 (IntAct) [PMID 26153859].
GRHL2 interacts with TCEA1 (BioGRID) [PMID 35831314]; TLE3 (IntAct) [PMID 26153859]; TNFSF4 (IntAct) [PMID 33179750]; TRIP13 (BioGRID) [PMID 35831314]; TRPS1 (IntAct) [PMID 26153859]; ZNF521 (BioGRID) [PMID 32296183].